Gene list: Corynanthin BOSS
Species: Homo sapiens
Database: Enrichr library DSigDB
Set type: genes related to a drug: targets, kinase assay hits, perturbation signatures and literature links
Resource: http://tanlab.ucdenver.edu/DSigDB/DSigDBv1.0/

Genes (21):
- ACIN1 (apoptotic chromatin condensation inducer 1)
- ACKR5 (atypical chemokine receptor 5)
- BCL2L1 (BCL2 like 1)
- BRD1 (bromodomain containing 1)
- CBFB (core-binding factor subunit beta)
- DDR2 (discoidin domain receptor tyrosine kinase 2)
- DRD2 (dopamine receptor D2)
- HTR4 (5-hydroxytryptamine receptor 4)
- IL6 (interleukin 6)
- INS (insulin)
- IRF6 (interferon regulatory factor 6)
- KCNH2 (potassium voltage-gated channel subfamily H member 2)
- MCL1 (MCL1 apoptosis regulator, BCL2 family member)
- NONO (non-POU domain containing octamer binding)
- POMC (proopiomelanocortin)
- PPT1 (palmitoyl-protein thioesterase 1)
- RUNX1 (RUNX family transcription factor 1)
- SLC25A20 (solute carrier family 25 member 20)
- SLC6A3 (solute carrier family 6 member 3)
- TNF (tumor necrosis factor)
- TSPAN1 (tetraspanin 1)
